Set: DAPK1
Organism: Homo sapiens
Source: Harmonizome dataset KEA Substrates of Kinases
Set type: kinase
Association: substrate-kinase associations from low-throughput or high-throughput phosphoproteomics data
Measurement: association by data aggregation
death-associated protein kinase 1. Death-associated protein kinase 1 is a positive mediator of gamma-interferon induced programmed cell death. DAPK1 encodes a structurally unique 160-kD calmodulin dependent serine-threonine kinase that carries 8 ankyrin repeats and 2 putative P-loop consensus sites. It is a tumor suppressor candidate. Alternative splicing results in multiple transcript variants. [provided by RefSeq, Dec 2013] (NCBI Entrez Gene Database, 1612)
Link: http://www.ncbi.nlm.nih.gov/gene/1612

Genes (12):
- BECN1 (beclin 1)
- CALM3 (calmodulin 3)
- CAMKK2 (calcium/calmodulin dependent protein kinase kinase 2)
- DAPK1 (death associated protein kinase 1)
- GRIN2B (glutamate ionotropic receptor NMDA type subunit 2B)
- HSF1 (heat shock transcription factor 1)
- MAPK1 (mitogen-activated protein kinase 1)
- MCM3 (minichromosome maintenance complex component 3)
- MYL12B (myosin light chain 12B)
- STX1A (syntaxin 1A)
- STX3 (syntaxin 3)
- TP53 (tumor protein p53)
